Sorsby's fundus dystrophy
Homo sapiens, Rat Genome Database disease ontology annotations

A hereditary retinal dystrophy that is characterized by loss of central vision as a result of macular disease by the fourth to fifth decade and peripheral visual loss in late life, and that has material basis in autosomal dominant inheritance of heterozygous mutation in the TIMP metallopeptidase inhibitor 3 (TIMP3) gene on chromosome 22q12.

Identifier: DOID:0090114
Synonyms: Fundus Dystrophy, Pseudoinflammatory, of Sorsby; Macular Dystrophy, Hemorrhagic; SFD; Sorsby fundus dystrophy; TIMP3-RELATED CONDITION; TIMP3-RELATED DISORDERS
Parent terms: is a autosomal dominant disease; is a macular degeneration; is a hereditary retinal dystrophy
Evidence codes: EXP inferred from experiment; IAGP association of genotype and phenotype; ISS sequence or structural similarity

Genes annotated directly (1):
- TIMP3 (TIMP metallopeptidase inhibitor 3): EXP from CTD; IAGP from OMIM; ISS from MouseDO
